# mitochondrial proton-transporting ATP synthase complex binding

Organism: Rattus norvegicus
Source: Gene Ontology annotations
Aspect: molecular function
Evidence codes: ISO sequence orthology

Binding to a mitochondrial proton-transporting ATP synthase complex.

Genes annotated directly (2):
- Atp5if1 (ATP synthase inhibitory factor subunit 1): enables, ISO
- Tmem70 (transmembrane protein 70): enables, ISO

Identifier: GO:0140260
Parent terms: is a protein-containing complex binding
